# EXTERNAL ENCAPSULATING STRUCTURE

Organism: Homo sapiens
Source: Enrichr library COMPARTMENTS Curated 2025
Set type: proteins located in a subcellular compartment
Resource: https://compartments.jensenlab.org/Search

Genes (477):
A1BG A2M ABI3BP ACAN ACHE ADAM19 ADAMDEC1 ADAMTS1 ADAMTS10 ADAMTS12 ADAMTS13 ADAMTS14 ADAMTS15 ADAMTS16 ADAMTS17 ADAMTS18 ADAMTS19 ADAMTS2 ADAMTS20 ADAMTS3 ADAMTS4 ADAMTS5 ADAMTS6 ADAMTS7 ADAMTS8
ADAMTS9 ADAMTSL2 ADAMTSL3 ADAMTSL4 ADAMTSL5 ADIPOQ AEBP1 AGRN AGXT AHSG AIFM2 AMBP AMELX AMELY AMTN ANG ANGPT1 ANGPT2 ANGPT4 ANGPTL1 ANGPTL2 ANGPTL3 ANGPTL4 ANGPTL5 ANGPTL6
ANGPTL7 ANOS1 ANXA1 ANXA11 ANXA2 ANXA4 ANXA5 ANXA6 ANXA7 ANXA8L1 APCS APLP1 APOA1 APOA4 APOC3 APOE APOH ASPN AZGP1 BCAM BCAN BGN BMPER C1QA C1QB
C1QC CASK CBLN1 CBLN4 CCBE1 CCDC80 CCN2 CCN3 CCN4 CCN5 CCN6 CD151 CD180 CD248 CDH13 CDH2 CHAD CHADL CHI3L1 CILP CLCF1 CLEC14A CLEC3B CLIC3 CLU
CMA1 COCH COL10A1 COL11A1 COL11A2 COL12A1 COL13A1 COL14A1 COL15A1 COL16A1 COL17A1 COL18A1 COL19A1 COL1A1 COL1A2 COL20A1 COL21A1 COL22A1 COL23A1 COL24A1 COL25A1 COL26A1 COL27A1 COL28A1 COL2A1
COL3A1 COL4A1 COL4A2 COL4A3 COL4A4 COL4A5 COL4A6 COL5A1 COL5A2 COL5A3 COL6A1 COL6A2 COL6A3 COL6A5 COL6A6 COL7A1 COL8A1 COL8A2 COL9A1 COL9A2 COL9A3 COLEC12 COLQ COMP CPA4
CPNE2 CRELD1 CRISP3 CSPG4 CSTB CTHRC1 CTSB CTSC CTSD CTSF CTSG CTSH CTSL CTSS CTSZ CXCL12 DAG1 DCN DEFA1 DEFA1B DGCR6L DMBT1 DMTF1 DPT DSPP
DST ECM1 ECM2 EDIL3 EFEMP1 EFEMP2 EGFL7 ELANE ELFN1 ELFN2 EMILIN1 EMILIN2 EMILIN3 ENAM EPYC ERBIN ERLN ESM1 F12 F13A1 F3 F7 F9 FBLN1 FBLN2
FBLN5 FBN1 FBN2 FBN3 FCGBP FCN1 FCN2 FCN3 FGA FGB FGFBP3 FGG FGL1 FGL2 FIBCD1 FLG FLRT1 FLRT2 FLRT3 FMOD FN1 FRAS1 FREM1 FREM2 FREM3
GDF10 GFOD2 GP1BA GPC1 GPLD1 GREM1 HAPLN1 HAPLN2 HAPLN3 HAPLN4 HDGF HMCN1 HMCN2 HNRNPM HPSE HPSE2 HPX HRNR HSP90B1 HSPG2 HTRA1 ICAM1 IFNA2 IGFALS IGFBP7
IGFBPL1 IL7 IMPG1 IMPG2 INHBE ITIH1 ITIH2 ITIH4 ITIH5 KAZALD1 KERA KNG1 KRT1 L1CAM LAMA1 LAMA2 LAMA4 LAMA5 LAMB1 LAMB3 LAMB4 LAMC1 LAMC2 LAMC3 LEFTY2
LGALS1 LGALS3 LGALS3BP LGALS4 LGALS9 LINGO1 LINGO2 LINGO3 LINGO4 LMAN1 LMAN1L LMNB2 LOX LOXL1 LOXL2 LOXL3 LOXL4 LRIG1 LRIG2 LRIG3 LRRC15 LRRC17 LRRC24 LRRC32 LRRC3B
LRRC3C LRRN1 LRRN2 LRRN3 LRRTM1 LRRTM3 LRRTM4 LTBP1 LTBP3 LTBP4 LUM MARCO MARCOL MATN1 MATN2 MATN3 MATN4 MEPE MFAP1 MFAP2 MFAP4 MFAP5 MFGE8 MGP MMP10
MMP11 MMP19 MMP2 MMP23B MMP26 MMP28 MMP8 MMP9 MMRN1 MMRN2 MUC17 MUC2 MUC4 MUC5AC MUC5B MUC6 MXRA5 MXRA7 MYOC NCAM1 NCAN NDNF NDP NID1 NID2
NPNT NPPA NTN4 NYX OC90 OGN OPTC ORM1 ORM2 OTOG OTOGL OTOL1 P3H2 PCSK6 PDGFB PF4 PI3 PKM PLG PLOD1 PLOD2 PLOD3 PLPPR2 PLPPR3 PLSCR1
PODN PODNL1 POSTN PPP3CA PRELP PRSS2 PRSS58 PXDN RARRES2 RBP3 RTN4RL1 RTN4RL2 S100A10 S100A4 S100A6 S100A7 S100A8 S100A9 SBSPON SDC2 SDC3 SEMA3B SERPINA1 SERPINA3 SERPINB1
SERPINB12 SERPINB6 SERPINB8 SERPINB9 SERPINC1 SERPINE1 SERPINE2 SERPINF1 SERPINF2 SERPING1 SERPINH1 SFRP1 SFRP2 SFTPA2 SGPP2 SHH SLC48A1 SLPI SMOC1 SMOC2 SNED1 SOD3 SPARC SPOCK1 SPOCK2
SPOCK3 SPON1 SPON2 SRGN SRPX SRPX2 SSC5D STK4 TECTA TFPI2 TGFB1 TGFB2 TGFB3 TGFBI TGM2 TGM4 THBS1 THBS2 THBS3 THBS4 THSD4 TIMP1 TIMP2 TIMP3 TIMP4
TINAG TINAGL1 TLR3 TNN TNNC1 TNR TNXB TPSB2 TRIL TTF2 UCMA USH2A VASN VCAN VIT VTN VWA1 VWA2 VWF WNT2 WNT2B WNT8A ZAN ZG16 ZP2
ZP3 ZP4
